Organism: Homo sapiens
Source: Harmonizome dataset PFOCR Pathway Figure Associations 2023
Set type: pathway

Genes (13):
- DLK1 (delta like non-canonical Notch ligand 1)
- DLK2 (delta like non-canonical Notch ligand 2)
- DLL1 (delta like canonical Notch ligand 1)
- DLL3 (delta like canonical Notch ligand 3)
- DLL4 (delta like canonical Notch ligand 4)
- HES1 (hes family bHLH transcription factor 1)
- HEY1 (hes related family bHLH transcription factor with YRPW motif 1)
- JAG1 (jagged canonical Notch ligand 1)
- JAG2 (jagged canonical Notch ligand 2)
- LEF1 (lymphoid enhancer binding factor 1)
- PSEN1 (presenilin 1)
- PSEN2 (presenilin 2)
- RBPJ (recombination signal binding protein for immunoglobulin kappa J region)

Set: PMC2952341__F1
Alteration of Notch signaling in skeletal development and disease (Pathway Figure Optical Character Recognition, )
Study: PMC2952341
Link: https://pfocr.wikipathways.org/figures/PMC2952341__F1.html
